Organism: Homo sapiens
Source: miEAA, HMDD precursor

microRNAs (1):
- hsa-mir-145

microRNA set: Osteogenesis Imperfecta
